# HMGA1 (high mobility group AT-hook 1)

Organism: Homo sapiens
Source: ChEA3 tissue library, osteoblast
Content: genes co-expressed with the factor in samples of this tissue

Co-expressed genes (300):
RANGAP1, PPIF, ACD, HASPIN, NRGN, MCM7, CDCA4, PLEK2, EFHD2, AAMP, MCM5, DCAF15, SUV39H1, GINS4, POLA2, GRB7, NOC4L, PUF60, THOP1, CCDC86, TUBG1, NSFL1C, PSMD2, PA2G4, MCM2,
GINS1, SZRD1, POLD1, PMPCA, TBL3, TOE1, GAPDH, IFRD2, PRPF31, UQCRC1, LIG1, MX1, MRPS2, KCNAB3, NCAPH2, TUBB4B, SHKBP1, PPP1CA, DDX39A, FOSL1, IL11, CDC45, CDT1, RRP1, USP18,
ITPRIPL1, KIF22, STARD8, PTMA, PRMT5, ETV4, VGF, GEMIN4, RUVBL2, SAP30BP, NUP85, COPS6, EIF4A3, TUFM, FN3KRP, KCTD17, CMPK2, AURKB, TRIM14, PGAM5, GTF3C5, IRAK2, PRPF19, PPP5C, RBM42,
PES1, PRMT1, RECQL4, TK1, ADPRS, PRPF6, SNRPA, GOT2, GRK6, CDK2, HDGF, TELO2, ASF1B, CHMP1A, EHD4, MAP3K11, ELAC2, PPIAP9, CDC25A, ADRM1, NCAPH, ALYREF, MCM3, RPUSD1, BAG6,
FARSA, H2AX, SH3BP1, TRIM21, KATNB1, TRAP1, EIF4A1, PAK4, EFTUD2, LPAR3, PKMYT1, NELFCD, EEFSEC, HAUS5, NUDC, PSMD3, CCT7, DHX30, GLOD4, UBE2C, PPIA, UBB, U2AF2, SLC43A3, FANCG,
APEX2, RSAD2, IFIT1, POLD2, ARSI, XRCC1, POLE3, XRCC6, IFIT3, YWHAE, GPS1, MYBL2, RAB1B, CCDC137, ORC1, USP10, NLE1, EXOSC2, E2F1, TRIP13, RP11-5P18.10, HSPBP1, FCMR, POC1A, GRWD1,
NRM, TRAF2, NUP93, TMEM222, EIF5A, MRTO4, OTUB1, SMARCB1, GTPBP1, TMEM215, ERAL1, UTP4, PSME2P2, TUBA1B, ZCCHC12, MICB, NOB1, RRM2, DDX56, CDCA5, SNRPB, SAE1, EIF3D, DDX23, WRAP53,
ALAS1, MCRS1, NIP7, FAM131C, SF3A3, CSNK2B, CHAF1B, PTGES2, ILF2, CDC20, POLDIP2, RMI2, TNIP1, CLDN5, ZYG11A, TNFRSF8, MTFR2, LAP3P2, FOXM1, HNRNPL, FASTKD4, GPR3, ABT1, ACAD9, WDR76,
NIBAN2, SPINDOC, KB-1396H2.2, TEDC2, HDAC1, CNP, PKM, MRPL37, RPS3AP5, RALY, RAE1, POLR2D, HAUS8, NOP56, XRCC3, ADISSP, TIMM50, LGALS1, POLR2C, EEF1A1, MRPL49, MTHFD1, SHMT1, RPS6KA1, TREX1,
STIP1, SF3B4, NDUFV1, PEX14, HERC6, SF3B2, CASR, RUVBL1, TRAIP, CENPO, RACK1, ZWINT, BIRC5, PDCD2L, MACROH2A1, RAB34, FADD, PIK3CD, USP39, SDHA, HMCES, TRIM28, CLIC1, PHB2, POLR2E,
PLSCR1, CTNNBL1, LRRC45, SF3A2, PFN1, CLUH, RAD51, PPM1G, PCNA, CDCA7L, WDR18, YJU2, RPA2, HNRNPAB, SNRNP40, C1QTNF2, NELFE, DAXX, PRR19, RTF2, MYG1, PSMB2, MRPL38, CYP2S1, MELK,
NLRP3, RPS7P4, SART1, HSP90AB2P, CSTF1, TYMS, CXCL5, PSMD13, DDX28, LSM4, RFC3, SGTA, CEP72, RFC5, QARS, RBPMS2, AC004381.6, CD83, IFIT2, TMEM201, MRPL10, RPL7L1, WDR46, PRDX2, NOC2L
